nucleoside salvage
Bos taurus, Gene Ontology annotations

Any process which produces a nucleotide, a nucleobase linked to either beta-D-ribofuranose (ribonucleoside) or 2-deoxy-beta-D-ribofuranose (a deoxyribonucleotide), from derivatives of it without de novo synthesis.

Identifier: GO:0043174
Parent terms: is a nucleoside biosynthetic process; is a metabolic compound salvage
Child terms with annotated genes: purine ribonucleoside salvage (5)
Aspect: biological process
Evidence codes: IEA electronic annotation; ISS sequence or structural similarity

Genes annotated directly (2):
- DCTD (dCMP deaminase): involved in, IEA
- QNG1 (Q-nucleotide N-glycosylase 1): involved in, IEA; ISS

Further genes annotated to more specific terms (5):
- ADK (adenosine kinase)
- E1BA06
- HPRT1 (hypoxanthine phosphoribosyltransferase 1)
- LOC510369 (hypoxanthine-guanine phosphoribosyltransferase)
- LOC788520 (craniofacial development protein 2)
